TG(24:0/20:4(8Z,11Z,14Z,17Z)/22:6(4Z,7Z,10Z,13Z,16Z,19Z))
Homo sapiens, Harmonizome dataset HMDB Metabolites of Enzymes

Link: http://www.hmdb.ca/metabolites/HMDB47627
Set type: metabolite
Association: protein-metabolite associations by manual literature curation
Measurement: association by literature curation

Genes (34):
APOA1 APOA4 APOA5 APOB APOC3 APOE CD36 CEL CES1 CETP CPT1A CPT1B CPT2 DGAT1 DGAT2 LIPA LIPC LIPE LIPF LIPG LPL MGLL MOGAT1 MOGAT2 MOGAT3
MTTP P4HB PLB1 PNLIP PNLIPRP1 PNLIPRP2 PNPLA3 PNPLA4 SLC27A1
